# Male sterility due to Y-chromosome deletions

Organism: Homo sapiens
Source: DisGeNET, curated associations
Class: Disease or Syndrome

Associated genes (8):
- DAZ1 (deleted in azoospermia 1): score 0.30; ORPHANET; 2 papers
- RBMY1A1 (RNA binding motif protein Y-linked family 1 member A1): score 0.30; ORPHANET; 2 papers
- TSPY1 (testis specific protein Y-linked 1): score 0.30; ORPHANET; 1 papers
- USP9Y (ubiquitin specific peptidase 9 Y-linked): score 0.30; ORPHANET; 3 papers
- DDX3Y (DEAD-box helicase 3 Y-linked): score 0.30; ORPHANET; 3 papers
- DAZ3 (deleted in azoospermia 3): score 0.30; ORPHANET; 2 papers
- DAZ2 (deleted in azoospermia 2): score 0.30; ORPHANET; 2 papers
- DAZ4 (deleted in azoospermia 4): score 0.30; ORPHANET; 2 papers

UMLS: C2931163
